Organism: Homo sapiens
Source: Enrichr library Rare Diseases GeneRIF ARCHS4 Predictions
Set type: genes associated with a disease
Resource: https://www.ncbi.nlm.nih.gov/gene/about-generif

Genes (200):
ABL1, ACIN1, ACTN4, AKT1, AKT1S1, ALYREF, ANAPC2, ANKRD52, AP3D1, APH1A, ATAD3A, ATN1, ATXN2L, BAG6, BLTP2, BMP15, BRD2, CAD, CALR, CARM1, CCAR2, CDK12, CHD4, CHERP, CIC,
CLPTM1, CLUH, CNOT1, CNOT12, CNOT3, CPSF7, CTB-50L17.10, DAG1, DAZAP1, DCAF15, DDX54, DHX37, DLST, DNMT1, DOT1L, DVL3, E2F1, EEF2, EIF3B, EIF4G1, EIF4H, EIF5A, ERF, ESPL1, FBXL19,
FLII, FOXM1, FUBP3, FUS, GANAB, GATAD2A, GCN1, GPR39, GTF3C1, H2AX, HASPIN, HCFC1, HDGF, HMGXB3, HNRNPAB, HNRNPL, HNRNPU, HNRNPUL1, HNRNPUL2, HNRNPUL2-BSCL2, HUWE1, ICMT, ILF3, INCENP, INPPL1,
INTS1, IRAK1, ITPR3, KDM5C, KHSRP, KIFC1, KLF16, KMT2B, LARP1, LMNB1, LMNB2, LRRC59, MAZ, MCM2, MCM4, MCM5, MDC1, MEPCE, MPRIP, MTA1, MTA2, MYBBP1A, MYBL2, MYH9, NACC1,
NCAPD2, NCAPD3, NCLN, NCOR2, NELFB, NOP14, NOP9, NSD2, NUMA1, NUP153, NUP98, PABPC4, PCNX3, PES1, PHRF1, PKM, PLXNB2, POLD1, POLE, POLR2A, POM121, POM121C, PPP5C, PPRC1, PRCC,
PRKCSH, PROSER1, PRPF19, PRPF8, PRR12, PRRC2A, PRRC2B, PSMD2, PSMD3, PTBP1, PTPN23, RAD23B, RAI1, RANGAP1, RAVER1, RCC2, REXO1, RNF40, SART1, SCAF1, SCRIB, SEC16A, SEC61A1, SENP3, SETD1A,
SF1, SF3A1, SF3A2, SF3B4, SFPQ, SLC4A2, SLC7A1, SMARCD1, SMG5, SMPD4, SNRPA, SPINDOC, SRCAP, SRRM2, SRRT, SSRP1, STIP1, STRN4, SUPT5H, SUPT6H, SYMPK, SZRD1, TACC3, TAF15, TAOK2,
TCF20, TCF3, TENT4A, TFDP1, THOP1, TICRR, TMEM109, TRAF7, TRIM28, TRRAP, U2AF2, UBA1, UBAP2L, UBE2S, UBTF, UHRF1, UPF1, USP5, VARS1, WDR5, YBX1, ZC3H7B, ZDHHC5, ZNF598, ZNF777

Gene set: Malignant mixed Mullerian tumor
